GO term: coated vesicle
Species: Canis lupus familiaris
Database: Gene Ontology annotations
Description: Small membrane-bounded organelle formed by pinching off of a coated region of membrane. Some coats are made of clathrin, whereas others are made from other proteins.
Identifier: GO:0030135
Parent terms: is a cytoplasmic vesicle
Child terms with annotated genes: COPII-coated ER to Golgi transport vesicle (52); clathrin-coated vesicle (105); COPI-coated vesicle (22); coated vesicle membrane (94)
Aspect: cellular component
Evidence codes: IEA electronic annotation

Genes annotated directly (1):
- CLTCL1 (clathrin heavy chain like 1): located in, IEA

Further genes annotated to more specific terms (175):
A0A8I3MI36, A0A8I3MLP2, A0A8I3MXM5, A0A8I3NXR6, A0A8I3RRG9, A0A8I3RU45, ABCB4, ADCY8, AFTPH, AP1G2, AP1M1, AP1M2, AP1S1, AP1S2, AP2A1, AP2A2, AP2B1, AP2M1, AP3B1, AP3B2, AP4B1, APOLD1, ARCN1, ASTN2, ATP6AP2,
ATP6V0A1, ATP6V0B, ATP6V0C, ATP6V1A, ATP6V1B2, ATP6V1C1, ATP6V1D, ATP6V1H, ATP7A, CIDEB, CLBA1, CLINT1, CLRN1, CLTA, CLTB, CLTC, CLVS1, CLVS2, CNIH4, COPA, COPB1, COPB2, COPE, COPG1, COPG2,
COPZ1, COPZ2, DBNL, DDHD2, DENND1A, DENND1B, DENND1C, DIPK2A, DNAJC6, DVL1, DVL2, ECPAS, ENTHD1, EPN1, EPN2, EPN3, ERGIC1, ERGIC2, ERGIC3, FCHO1, FCHO2, FURIN, GAK, GAS7, GGA2,
GOPC, GOSR2, GPR107, HAX1, HEATR5B, HIP1, HIP1R, INPP5F, KDELR1, KDELR2, KDELR3, LMAN1, LMAN1L, LMAN2, LMAN2L, LMBRD1, LOC100686869, LOC102156509, LOC119866770, LOC119868747, LOC474642, MYO1E, MYO6, NECAP1, NECAP2,
OCRL, PDCD6, PEF1, PHETA1, PHETA2, PHLPP2, PICALM, PIK3C2A, QTRT1, RAB12, RAB13, RAB35, RASSF9, REEP6, RNF216, SAR1A, SAR1B, SCAP, SCYL1, SCYL2, SEC13, SEC16A, SEC16B, SEC23A, SEC23B,
SEC23IP, SEC24A, SEC24B, SEC24C, SEC24D, SEC31A, SEC31B, SGIP1, SH3BP4, SLC18A3, SLC30A3, SLC30A5, SNAP91, SNX18, SNX9, SORT1, SPG21, SREBF1, SREBF2, STEAP2, STON1, STX17, SURF4, SYNRG, TBC1D5,
TEPSIN, TEX261, TGOLN2, TMED10, TMED11, TMED3, TMED6, TMED7, TMED9, TNK2, USO1, VMA12, VMA21, VMA22, VPS11, VPS33A, VPS33B, VPS41, VTI1A, VTI1B, VWF, WIPI1, YIF1A, YIF1B, YIPF5
